Relations of Saccharomyces cerevisiae HIP1 in curated interaction databases, through Pathway Commons

HIP1 interacts with SSA1 (IntAct) [PMID 19536198].